dental caries
Homo sapiens, Rat Genome Database disease ontology annotations

A teeth hard tissue disease that is characterized by damage to a tooth that can happen when decay-causing bacteria in your mouth make acids that attack the tooth’s surface, or enamel.

Identifier: DOID:216
Synonyms: carious dentin; Dental caries extending into pulp; Dental caries of smooth surface; Dental caries pit and fissure; Dental Decay; Dental White Spot
Parent terms: is a bacterial infectious disease; is a teeth hard tissue disease; is a Tooth Demineralization
Child terms with annotated genes: dentin caries (2); root caries (1)
Evidence codes: IAGP association of genotype and phenotype

Genes annotated directly (3):
- BCOR (BCL6 corepressor): susceptibility, IAGP PMID:23470693
- HLA-DQB1 (major histocompatibility complex, class II, DQ beta 1): IAGP PMID:29594988
- IL1B (interleukin 1 beta): IAGP PMID:30803280

Further genes annotated to more specific terms (3):
ALB, CAMP, FPR2
